# uracil transmembrane transport

Organism: Rattus norvegicus
Source: Gene Ontology annotations
Aspect: biological process
Evidence codes: IEA electronic annotation; ISO sequence orthology; ISS sequence or structural similarity

The process in which uracil is transported across a membrane.

Genes annotated directly (3):
- Slc29a3 (solute carrier family 29 member 3): involved in, ISS; ISO
- Slc29a2 (solute carrier family 29 member 2): involved in, ISS; ISO
- Slc29a1 (solute carrier family 29 member 1): involved in, IEA; ISO

Identifier: GO:1903791
Parent terms: is a uracil transport; is a pyrimidine nucleobase transmembrane transport
